# abnormal platelet activation

Organism: Mus musculus
Source: Mouse Genome Informatics, Mammalian Phenotype annotations of single-gene genotypes

anomaly in the series of progressive, overlapping events triggered by exposure of platelets to signals from subendothelial tissue, including shape change, adhesiveness, aggregation, and release reactions; when carried through to completion, these events lead to the formation of a stable hemostatic plug

Genes whose perturbation gives this phenotype (27):
- Gsn (gelsolin): Gsn<tm1Djk>/Gsn<tm1Djk> PMID:7720072
- Lcp2 (lymphocyte cytosolic protein 2): Lcp2<tm1Gak>/Lcp2<tm1Gak> PMID:20363774
- Gucy1b1 (guanylate cyclase 1, soluble, beta 1): Gucy1b1<tm1.1Frb>/Gucy1b1<tm1.1Frb> PMID:17452643
- Fcer1g (Fc receptor, IgE, high affinity I, gamma polypeptide): Fcer1g<tm1Rav>/Fcer1g<tm1Rav> PMID:12586747
- Inpp5d (inositol polyphosphate-5-phosphatase D): Inpp5d<tm1Dmt>/Inpp5d<tm1Dmt> PMID:17347685
- Abcg5 (ATP binding cassette subfamily G member 5): Abcg5<trac>/Abcg5<trac> PMID:19846887
- Bloc1s6 (biogenesis of lysosomal organelles complex-1, subunit 6, pallidin): Bloc1s6<pa>/Bloc1s6<pa> PMID:25477496
- Mmrn1 (multimerin 1): Mmrn1<tm1d(EUCOMM)Hmgu>/Mmrn1<tm1d(EUCOMM)Hmgu> PMID:33179420
- Orai1 (ORAI calcium release-activated calcium modulator 1): Orai1<tm1Fesk>/Orai1<tm1Fesk> PMID:18952890
- Vasp (vasodilator-stimulated phosphoprotein): Vasp<tm1Mzim>/Vasp<tm1Mzim> PMID:10393958
- Itga2b (integrin alpha 2b): Itga2b<tm1Tlr>/Itga2b<tm1Tlr> PMID:10942384; Itga2b<tm1Graf>/Itga2b<+> PMID:17309829; Itga2b<tm1Tlr>/Itga2b<+> PMID:10942384
- Nbeal2 (neurobeachin-like 2): Nbeal2<tm1Lex>/Nbeal2<tm1Lex> PMID:23863626
- Stim1 (stromal interaction molecule 1): Stim1<Sax>/Stim1<+> PMID:17965774; Stim1<Gt(RRS558)Byg>/Stim1<Gt(RRS558)Byg> PMID:18559454
- Ptgir (prostaglandin I receptor (IP)): Ptgir<tm1Sna>/Ptgir<tm1Sna> PMID:11964481
- Gp6 (glycoprotein 6 platelet): Gp6<tm1Ware>/Gp6<tm1Ware> PMID:12738669
- Clec1b (C-type lectin domain family 1, member b): Clec1b<tm1.1Ksi>/Clec1b<tm1.1Ksi> PMID:20525685; Clec1b<tm1Mlkn>/Clec1b<tm1Mlkn> PMID:20363774
- Fermt3 (fermitin family member 3): Fermt3<tm1Ref>/Fermt3<tm1Ref> PMID:18278053; Fermt3<tm1.1Efp>/Fermt3<tm1.1Efp> PMID:24969775
- Pld1 (phospholipase D1): Pld1<tm3Mafr>/Pld1<tm3Mafr> PMID:22974101
- Ap3b1 (adaptor-related protein complex 3, beta 1 subunit): Ap3b1<pe>/Ap3b1<pe> PMID:25477496
- Adamts13 (ADAM metallopeptidase with thrombospondin type 1 motif 13): Adamts13<tm1Myta>/Adamts13<tm1Myta> PMID:16368888
- Vwf (Von Willebrand factor): Vwf<tm1.1Diac>/Vwf<tm1.1Diac> PMID:18084279
- Vamp8 (vesicle-associated membrane protein 8): Vamp8<tm1Hong>/Vamp8<tm1Hong> PMID:17065550
- Clic1 (chloride intracellular channel 1): Clic1<tm1.1Breit>/Clic1<tm1.1Breit> PMID:20049953
- Prkcq (protein kinase C, theta): Prkcq<tm1Litt>/Prkcq<tm1Litt> PMID:18815612
- Itgb3 (integrin beta 3): Itgb3<tm1Hyn>/Itgb3<tm1Hyn> PMID:9916135; Itgb3<tm1Mgin>/Itgb3<tm1Mgin> PMID:17627302; Itgb3<tm2Mgin>/Itgb3<tm2Mgin> PMID:17627302; 1 more
- Plek (pleckstrin): Plek<tm1Csab>/Plek<tm1Csab> PMID:19190246
- Or2l13b (olfactory receptor family 2 subfamily L member 13B): Or2l13b<em1Scjc>/Or2l13b<em1Scjc> PMID:35324479

Further genes annotated to more specific terms (62):
Cd40lg, Scube1, Emilin2, Gdf15, Anxa7, Mertk, F11, Itga2, Gas6, Svil, Agbl4, Gnaq, Adora2a, P2ry12, Rab27b, Pdlim1, Fads2, Ap3d1, Tec, Vps33a, Rab27a, Pik3cb, Dtnbp1, Alox12, Ptpn9,
Tbxas1, Entpd1, Fga, Pear1, Vtn, Cd40, Gucy1a1, Pik3cd, Mink1, Pik3cg, Stx8, Septin5, Fgg, Mpig6b, Emilin1, Pik3c2a, Tmem163, Bloc1s4, Rgs18, Plcg2, P2ry1, Hps3, Capn1, Rap1b, Gnaz,
Ptgs1, Gpx3, Bloc1s5, Ranbp10, Nos2, Lat, Treml1, Rasgrp2, Ptgs2, Tbxa2r, Unc13d, Serpind1

Identifier: MP:0006298
Parent terms: is a abnormal platelet physiology
Child terms with annotated genes: abnormal platelet aggregation (80)
